Phenotype: abnormal eye pigmentation
Species: Mus musculus
Database: Mouse Genome Informatics, Mammalian Phenotype annotations of single-gene genotypes
Description: change in the normal pigmentation of the eye to another color, or lack of color
Identifier: MP:0001324
Synonyms: abnormal ocular pigmentation
Parent terms: is a abnormal eye morphology; is a abnormal extracutaneous pigmentation
Child terms with annotated genes: abnormal choroid pigmentation (17); abnormal ciliary body pigmentation (4); abnormal iris pigmentation (30); decreased eye pigmentation (27); abnormal iris pigment epithelium (6); abnormal retina pigment epithelium morphology (141); absent eye pigmentation (11); variegated eye pigmentation pattern (1)

Genes whose perturbation gives this phenotype (29):
- Spns2 (SPNS lysolipid transporter 2, sphingosine-1-phosphate): Spns2<tm1a(KOMP)Wtsi>/Spns2<tm1a(KOMP)Wtsi>; Spns2<tm1a(KOMP)Wtsi>/Spns2<tm1a(KOMP)Wtsi> PMID:22664872
- Mcph1 (microcephaly, primary autosomal recessive 1): Mcph1<tm1a(EUCOMM)Wtsi>/Mcph1<tm1a(EUCOMM)Wtsi>
- Oca2 (oculocutaneous albinism II): Oca2<p-6H>/Oca2<p-6H>; Oca2<p-7R>/Oca2<p-7R>; Oca2<p>/Oca2<p-7R>; 12 more
- Bloc1s5 (biogenesis of lysosomal organelles complex-1, subunit 5, muted): Bloc1s5<mu>/Bloc1s5<mu>
- Hps6 (HPS6, biogenesis of lysosomal organelles complex 2 subunit 3): Hps6<ru-3J>/Hps6<ru-3J>; Hps6<ru-4J>/Hps6<ru-4J>
- Slc45a2 (solute carrier family 45, member 2): Slc45a2<uw-d>/Slc45a2<uw-d> PMID:9864865; Slc45a2<uw>/Slc45a2<uw> PMID:9864865; Slc45a2<uw-4J>/Slc45a2<uw-4J>; 2 more
- Rab38 (RAB38, member RAS oncogene family): Rab38<cht>/Rab38<cht> PMID:11917121
- Kat14 (lysine acetyltransferase 14): Kat14<tm1a(KOMP)Wtsi>/Kat14<tm1a(KOMP)Wtsi>
- Ap3b1 (adaptor-related protein complex 3, beta 1 subunit): Ap3b1<tm1Sms>/Ap3b1<tm1Sms> PMID:11058094; Ap3b1<pe-15J>/Ap3b1<pe-15J>; Ap3b1<pe-8J>/Ap3b1<pe-8J>
- skc23: skc23/skc23 PMID:12955145
- Hps5 (HPS5, biogenesis of lysosomal organelles complex 2 subunit 2): Hps5<ru2>/Hps5<ru2> PMID:12548288; Hps5<ru2-8J>/Hps5<ru2-8J>
- Hps3 (HPS3, biogenesis of lysosomal organelles complex 2 subunit 1): Hps3<coa-7J>/Hps3<coa-7J>
- ge (greige): ge/ge
- baln2: baln2/baln2
- skc22: skc22/skc22 PMID:12955145
- Prom1 (prominin 1): Prom1<rd19>/Prom1<rd19>
- Mitf (melanogenesis associated transcription factor): Mitf<mi-x>/Mitf<mi-x>; Mitf<mi-ce>/Mitf<mi-ce> PMID:8776879; Mitf<Mi-b>/Mitf<Mi-b> PMID:8947051; 3 more
- Bloc1s3 (biogenesis of lysosomal organelles complex-1, subunit 3): Bloc1s3<rp>/Bloc1s3<rp> PMID:7203014
- m9Anu: m9Anu/m9Anu PMID:23469164
- Dph1 (diphthamide biosynthesis 1): Dph1<tm2Bhr>/Dph1<tm2Bhr> PMID:14744934
- Hps4 (HPS4, biogenesis of lysosomal organelles complex 3 subunit 2): Hps4<le>/Hps4<le> PMID:6031677
- wuf: wuf/wuf
- Kit (Kit proto-oncogene receptor tyrosine kinase): Kit<W>/Kit<W> PMID:17246829
- Pdpk1 (3-phosphoinositide dependent protein kinase 1): Pdpk1<tm1Bcol>/Pdpk1<tm1Bcol> PMID:16219676
- Vps33a (VPS33A CORVET/HOPS core subunit): Vps33a<bf>/Vps33a<bf> PMID:12538872
- Dtnbp1 (dystrobrevin binding protein 1): Dtnbp1<sdy>/Dtnbp1<sdy> PMID:1936982
- Ncoa6 (nuclear receptor coactivator 6): Ncoa6<tm1.1Jkr>/Ncoa6<tm1.1Jkr> PMID:12446700
- Lyst (lysosomal trafficking regulator): Lyst<bg-16J>/Lyst<bg-16J>; Lyst<bg-10J>/Lyst<bg-10J>; Lyst<bg-Lac>/Lyst<bg-Lac>; 1 more
- Tyr (tyrosinase): Tyr<c>/Tyr<c-a>; Tyr<c-44H>/Tyr<c-44H>; Tyr<c>/Tyr<c-44H>; 1 more

Further genes annotated to more specific terms (165):
Bloc1s2, Dcc, Crx, Bbs4, Prpf31, C1qtnf5, Lrp5, Hps1, Naglu, Dapl1, Map3k1, Rgsc1755, Cal7, Gnpat, Efemp1, tmgc25, Elovl4, Sars1, Cep290, Fuz, Lmo7, Hbs1l, gpg3, Atp8a2, Smoc1,
Adam9, Rbp1, tmgc23, Fshr, Pax2, Prpf3, Bmp7, Ccdc28a, Gpnmb, Ccl2, Gt(ROSA)26Sor, Col18a1, Ap3d1, Prkcq, Bloc1s4, Supt20, Stra6, Hsf4, tmgc22, Tmem161b, rdp, Ctns, Mertk, Fam151b, Ccr2,
Unc119, Cyp4v3, Tyrp1, Ppt2, Msi1, Foxc2, Clcn2, Cerkl, Hs2st1, Vldlr, Cd46, Lca5, Pitx3, Phactr4, Otx2, Trpm3, Bace2, Ppargc1a, Chm, Adamtsl4, Gas1, Ldlr, Tpcn2, uwl, Rs1,
Mfsd2a, Kxd1, rgsc1820, Arhgap25, Tlr4, Med1, Gpr143, Csnk2a1, Myo7a, Trappc6a, Ctnna1, Cfh, Nmnat1, Aasdhppt, Cngb1, Prpf8, Pdgfc, Bloc1s1, Pax6, Sod2, Casp3, Eddm3b, Prph2, Rho, Foxc1,
Porcn, Pmel, Crb1, Rpgr, Cln8, Pitx2, conls, Slc9a8, Epb41l1, Mab21l2, Apoe, gpg4, Fat1, Slc38a8, Vsx2, Pdgfb, Ednrb, Atf6, Cdkn1b, Tulp1, tmgc29, Tmem135, Prcd, Kitl, Tbc1d32,
Kdm8, Dct, Best1, Mfrp, Tub, Nf1, Rab28, Abcb5, Nphp4, Alms1, Serpinf1, Ece1, Pcare, Serpinc1, Nrl, Msx2, Clcn7, Arhgap35, gpg2, Mab21l1, Ube3d, Slc4a5, Trip13, Saxo6, chtl,
Rbp4, Ndp, Oat, Frmd4b, Abca4, Cdk20, Timp3, Sema4a, Slc24a5, Tmem98, Tfap2a, Pknox1, Abi2, Rpe65, Bloc1s6
